bis(5'-nucleosyl)-tetraphosphatase activity
Candida albicans SC5314, Gene Ontology annotations

Catalysis of the hydrolysis of P(1),P(4)-bis(5'-nucleosyl)tetraphosphate into two nucleotides.

Identifier: GO:0008796
Parent terms: is a pyrophosphatase activity
Child terms with annotated genes: bis(5'-nucleosyl)-tetraphosphatase (asymmetrical) activity (1)
Aspect: molecular function
Evidence codes: IBA biological aspect of ancestor

Genes annotated directly (2):
- APA2 (bifunctional AP-4-A phosphorylase/ADP sulfurylase): enables, IBA
- FHL1 (Fhl1p): enables, IBA

Further genes annotated to more specific terms (1):
- HNT2 (bis(5'-adenosyl)-triphosphatase)
